membrane bending
Caenorhabditis elegans, Gene Ontology annotations

A membrane organization process resulting in the bending of a membrane.

Identifier: GO:0097753
Parent terms: is a membrane organization
Aspect: biological process
Evidence codes: IBA biological aspect of ancestor

Genes annotated directly (1):
- ric-19 (Resistance to inhibitors of cholinesterase protein 19): involved in, IBA
